PD182159
Homo sapiens, Probes & Drugs

Targets (4):
- ESR1 (estrogen receptor 1): biochemical pActivity 6.2
- ESR2 (estrogen receptor 2): biochemical pActivity 7.28
- ESRRA (estrogen related receptor alpha): biochemical pActivity 7.28
- ESRRB (estrogen related receptor beta): biochemical pActivity 6.2
